Alveolar Bone Loss
Homo sapiens, Harmonizome dataset DisGeNET Gene-Disease Associations

Link: https://www.disgenet.org/browser/0/1/0/C0002382
Set type: disease
Association: gene-disease associations curated from genetic association studies
Measurement: genetic association by data aggregation from genome-wide association and other genetic association studies

Genes (97):
- ACE2 (angiotensin converting enzyme 2)
- ACTB (actin beta)
- AGER (advanced glycosylation end-product specific receptor)
- AHR (aryl hydrocarbon receptor)
- AHSA1 (activator of HSP90 ATPase activity 1)
- AIMP2 (aminoacyl tRNA synthetase complex interacting multifunctional protein 2)
- ALOX5 (arachidonate 5-lipoxygenase)
- ALPL (alkaline phosphatase, biomineralization associated)
- ALPP (alkaline phosphatase, placental)
- ANGPT1 (angiopoietin 1)
- ARHGEF5 (Rho guanine nucleotide exchange factor 5)
- ASPN (asporin)
- BEST1 (bestrophin 1)
- BMP2 (bone morphogenetic protein 2)
- CALCA (calcitonin related polypeptide alpha)
- CCL2 (C-C motif chemokine ligand 2)
- CD36 (CD36 molecule (CD36 blood group))
- CD40LG (CD40 ligand)
- CDK9 (cyclin dependent kinase 9)
- CRK (CRK proto-oncogene, adaptor protein)
- CXCR2 (C-X-C motif chemokine receptor 2)
- CYP27B1 (cytochrome P450 family 27 subfamily B member 1)
- DCSTAMP (dendrocyte expressed seven transmembrane protein)
- DEFB103A (defensin beta 103A)
- DEFB103B (defensin beta 103B)
- DKK1 (dickkopf Wnt signaling pathway inhibitor 1)
- DMD (dystrophin)
- DMP1 (dentin matrix acidic phosphoprotein 1)
- DUSP1 (dual specificity phosphatase 1)
- EDIL3 (EGF like and discoidin domains 3)
- ESR1 (estrogen receptor 1)
- FBLIM1 (filamin binding LIM protein 1)
- FOSL1 (FOS like 1, AP-1 transcription factor subunit)
- GNAS (GNAS complex locus)
- GOPC (golgi associated PDZ and coiled-coil motif containing)
- GPT (glutamic--pyruvic transaminase)
- GRAP2 (GRB2 related adaptor protein 2)
- HAVCR1 (hepatitis A virus cellular receptor 1)
- HBEGF (heparin binding EGF like growth factor)
- HGF (hepatocyte growth factor)
- HIF1A (hypoxia inducible factor 1 subunit alpha)
- IFNG (interferon gamma)
- IL10 (interleukin 10)
- IL15 (interleukin 15)
- IL17A (interleukin 17A)
- IL1B (interleukin 1 beta)
- IL21 (interleukin 21)
- IL22 (interleukin 22)
- IL33 (interleukin 33)
- IL6 (interleukin 6)
- ITGAL (integrin subunit alpha L)
- ITGB2 (integrin subunit beta 2)
- MAPK1 (mitogen-activated protein kinase 1)
- MAPK14 (mitogen-activated protein kinase 14)
- MFGE8 (milk fat globule EGF and factor V/VIII domain containing)
- MMP13 (matrix metallopeptidase 13)
- MMP8 (matrix metallopeptidase 8)
- MPO (myeloperoxidase)
- MT-CO2 (mitochondrially encoded cytochrome c oxidase II)
- MYD88 (MYD88 innate immune signal transduction adaptor)
- NTRK1 (neurotrophic receptor tyrosine kinase 1)
- PCSK9 (proprotein convertase subtilisin/kexin type 9)
- PLG (plasminogen)
- POLDIP2 (DNA polymerase delta interacting protein 2)
- PPP1R42 (protein phosphatase 1 regulatory subunit 42)
- PROS1 (protein S)
- PTGS2 (prostaglandin-endoperoxide synthase 2)
- PTH (parathyroid hormone)
- PTHLH (parathyroid hormone like hormone)
- REN (renin)
- RNF19A (ring finger protein 19A, RBR E3 ubiquitin protein ligase)
- RPS6KA3 (ribosomal protein S6 kinase A3)
- SELP (selectin P)
- SERPINE1 (serpin family E member 1)
- SH3BP2 (SH3 domain binding protein 2)
- SIRT1 (sirtuin 1)
- SOST (sclerostin)
- SPARC (secreted protein acidic and cysteine rich)
- STAT6 (signal transducer and activator of transcription 6)
- SYK (spleen associated tyrosine kinase)
- TIMELESS (timeless circadian regulator)
- TLR2 (toll like receptor 2)
- TLR4 (toll like receptor 4)
- TLR9 (toll like receptor 9)
- TM7SF2 (transmembrane 7 superfamily member 2)
- TNF (tumor necrosis factor)
- TNFRSF11A (TNF receptor superfamily member 11a)
- TNFRSF11B (TNF receptor superfamily member 11b)
- TNFSF10 (TNF superfamily member 10)
- TNFSF11 (TNF superfamily member 11)
- TNFSF13 (TNF superfamily member 13)
- TNFSF13B (TNF superfamily member 13b)
- TPM3 (tropomyosin 3)
- TRAP
- VDR (vitamin D receptor)
- VEGFC (vascular endothelial growth factor C)
- ZFP36 (ZFP36 zinc finger CCCH-type)
